# intracellular part (part 3 of 3)

Organism: Homo sapiens
Source: Harmonizome dataset LOCATE Curated Protein Localization Annotations
Set type: cellular component
Association: protein-cellular component associations from low-throughput or high-throughput protein localization assays
Measurement: association by data aggregation

Any constituent part of the living contents of a cell; the matter contained within (but not including) the plasma membrane, usually taken to exclude large vacuoles and masses of secretory or ingested material. In eukaryotes it includes the nucleus and cytoplasm. (Gene Ontology, GO_0044424)

Genes, continued:
ZMYM6, NHERF2, HRAS, USP4, CEP131, ELAVL2, TNFRSF10D, CUL1, SYNPO, PSMB6, RERE, GIT2, EHF, WHR1, CENPV, GTF2IRD2B, RIDA, EMC2, SALL3, ASIC3, INHA, MAP2, DIAPH1, GAP43, PPIH,
POP5, PPP1CA, MAT2B, UGT2B17, SLC41A2, NTF3, KATNBL1, TIMM21, MTUS1, ZNF567, NFU1, UBA2, ARFIP1, NRK, BACE2, CHMP4A, NUMBL, RBFOX2, ATPAF2, NASP, TEKT5, DTL, ALAS2, DLGAP5, GRB14,
ZMYND12, B4GALT7, CLK4, BTK, CYB561, RAD51D, HCFC1R1, ZNF688, ZNF350, ZSCAN26, AFF3, EIF5A2, MGAT5, SHOC2, RAD54L, NUP58, CRABP1, PPAN, GRIA1, AGA, SERPINH1, LIPT1, TGFB1I1, ERN1, TTPA,
ZCCHC7, BAIAP3, PHLPP2, GUCY1B1, EIF3A, RFX5, RAP1GAP, IFT46, GFRA1, DRC7, CDC42SE1, TOPBP1, ATP5PB, MSH3, SP110, ERGIC2, ZFR, RGS10, BCL7A, FXN, FUCA2, ITM2C, LOC102725016, HOMER1, CAMK2B,
TRIM44, RBSN, TWF1, KDM1A, FUNDC2, KIF15, FAM135A, TAX1BP3, TIRAP, PPP2R2C, PABPN1, LMOD3, B4GALT3, CDC42BPG, ALDH1A1, PARG, PNPLA6, PERP, S100A12, BIK, SENP3, TPPP, PELO, UBIAD1, CARM1,
YAP1, ABT1, RAB3D, MRTO4, RXRB, IFI6, RPL17, TTF1, DNASE2, SSPN, TNFRSF1A, EPN2, H1-6, SEC13, CYP2C18, TUSC3, AURKB, MLLT10, PEX26, PLCD4, MDFI, ODAD4, LST1, RUSC1, CPA3,
OGN, MAOA, CYBA, RASGRP1, NDUFA11, ZNF549, NIPSNAP1, BKGD, ATP5PF, CROT, SEC22B, ATXN2, GEMIN5, PHACTR1, OXA1L, HACD2, SEC23IP, SH3BP5, EPB41L4A, ENDOU, CUBN, CD44, TARDBP, ANXA2, UBR5,
SEC23B, GTPBP10, TACC2, EIF2B3, PGS1, TRAM2, MAP3K7, TRIM21, PDCL, C2CD4B, PER2, NOP2, PDE8B, RHOXF2, PSMC3IP, NARS1, PSMD14, RRS1, ULK2, RNASEH1, FDXR, COPS2, SLC27A2, SNTA1, CYP4A11,
SNX16, UCK2, SERPINA5, SHB, NCF2, HSD17B11, LYN, CA8, TOE1, BCL2A1, NCS1, PITPNM3, E2F6, ARAP1, UBE2E3, KAT8, RAPGEF3, GAL3ST4, XPNPEP1, RAMP2, RAD52, TRPV3, CYP2S1, ALYREF, ISX,
RRP1, KIF17, CYP1A2, SUMO4, DBN1, TMBIM6, GLYAT, AP1G2, CRIP1, MED28, EIF2B1, MRPS12, IGFBP3, COPS8, PELP1, DHRS4, ZBTB35, EP300, CD58, NDUFAF3, VMP1, BCAS2, CELF3, TUBB4B, OXCT2,
XRCC4, THOC5, PDGFB, UGT2B11, PCGF5, AXIN2, MAML2, RHOA, MTREX, RAB43, CAPN11, BACE1, FGF12, DUX4L8, BUD31, GRPEL2, LOC441488, RBMS3, LUC7L, CNOT6, GMEB1, RBM4, CTTN, PSMC5, PAEP,
SYNGR3, SYT5, BRCA2, TOX3, JRKL, ESR1, PARVB, AIF1, TRMT1, KATNB1, SLC11A1, CHP1, ZRSR2, NFIA, SLC25A21, DERL3, RNMT, IPO13, PHYHIP, CXXC5, IRF9, MIXL1, TOX, C3, DDX42,
RGL3, CDC42EP3, CYP11A1, LETMD1, MRPS31, TINF2, BARX1, ASPM, CNN3, PAG1, EGFL8, OGG1, AIMP2, EXO1, NUBP1, PFN2, PRKCH, STON1, RTL6, XIAP, GPSM2, RANBP9, NCOA7, FAF1, ARPC1B,
LRIT1, ELK3, FGFBP2, PAPOLG, WDR1, PPP2R1B, ARHGAP26, TBPL1, CSRP3, DGLUCY, ST8SIA6, ALG1, GALNT1, PRKAB2, SLC25A29, ARL5A, KLHL41, RDM1, PER1, ASAH2, CDH1, AP2S1, BCAS4, WDR5, PISD,
PVALB, GCC2, IRAK1BP1, ADH1A, SOX8, CRNKL1, GATM, CFAP263, GRHL1, ABCG1, ACTG1, CDCA3, CPSF3, UBE2A, AKIP1, SNRNP35, ZNF589, ZC3H13, ACOX2, PCSK2, IKBKG, NFE2, GTF2H1, TKTL1, BRMS1,
TRIT1, ICMT, LNPEP, FRMPD4, LMNB2, PSMD13, RASGRF1, KRT23, ROCK1, KANK1, IVD, ELOB, TMEM187, SPATC1L, ITGA3, CACNA1E, TRIM24, HOXB6, HIP1R, EYA3, RRAS2, KDM5A, PRDM8, ERRFI1, NEB,
NFAT5, BCL11B, RASSF1, AATF, MRPL12, AICDA, FRK, SMARCC2, TNNI1, LDAF1, FOXE3, APAF1, SWAP70, RPL22, PKIB, GNB3, PTBP1, ANO5, GTF2F2, PLEKHA2, DAAM1, ZNF543, PPP1R3D, GGNBP2, PDX1,
CALD1, GDI1, BLVRA, GCNT4, CA13, CYTH2, NDUFAB1, TIGAR, CDKN2D, RBM10, ARL4C, HDAC7, CENPK, PCDHA9, NCOR2, HS3ST2, BRWD1, LUC7L2, NOS3, ACADSB, DHRS1, ART1, GUCY1B2, REV3L, SPATA2,
CD2BP2, SYMPK, GATAD1, MUC6, EZR, CNN2, LZTR1, APOBEC1, SAFB, PEBP4, MRPS27, POLR1D, SUMF1, COMMD4, AHI1, DCP1A, INPP5K, CERS4, MDK, HSPA1L, VAX1, AFP, AKAP8L, ERBB4, TAF1,
MRPS15, BAAT, TCL1B, EGLN1, AZI2, PIP5K1C, DGKQ, KRT13, CASP7, CCNDBP1, IPCEF1, TOP6BL, NR2E3, TIPARP, RAMP1, RPL36, PRKCZ, TPMTP1, MBTPS1, ABLIM3, HOXB8, ZNF410, LIG4, SDHB, KLHL17,
STK35, GORASP2, ABHD14A, SPATS2, EHD4, TXK, E2F1, PRKN, ANKRD2, UBA3, NFKBIZ, EYA1, FBXO38, TAGLN3, ANKLE1, ZAP70, DECR2, WIPF2, HOMER3, PEX14, ZNF239, OGDH, MAP2K5, NFATC3, UCHL1,
DCLRE1A, GPR85, CKM, ATG4B, WIPF1, ELP2, ACTR2, TAX1BP1, KPNA1, GPS2, NME2, ZNF768, ZNF560, KRABD3, ACOT11, ZNF559, SPAG1, CCNC, GBA1, FOXA2, TGIF2LY, FMC1-LUC7L2, MKKS, SNRPB2, YWHAQ,
USO1, CXCR4, GCLC, STEAP3, UHMK1, FXYD6-FXYD2, KLF3, MEOX1, SNAPIN, ZDHHC15, ING2, SP140L, PCGF2, MRPL54, ST8SIA2, LPP, C1QBP, TNK1, HELB, SNAP23, ZNF804B, SPRY3, GLI3, PUS7L, CALM1,
ZNF319, FKRP, TMOD3, BLOC1S4, ZNF121, LHX2, TXNRD2, MTA1, CARF, DDOST, SERPINB7, MAPK6, STXBP5, NSF, PTGER4, NKX3-2, SNRNP70, ZNF19, NRAP, PFN1, PDE10A, CCNB1IP1, C6orf62, PHB1, PPIL3,
SP3, DNM1, FLNA, COMT, SCAF4, TAF7, BAZ1A, GPR68, BMF, ANTXR2, HAT1, RHOG, HPCA, TULP1, CLSTN3, CSNK1G3, PEG10, PDILT, NDUFV2, TOMM7, B4GALNT4, PRDM15, HHATL, PTPN14, OSBPL7,
SPTAN1, NLRC3, DTX3L, ERP29, ROGDI, CALR, TDG, PDE7B, SYTL2, SMARCD2, PUM3, PSME1, CYP51A1, CAPN5, ASCL2, RPS6KC1, MICU2, SCAMP2, ROR2, SYT7, BHMT2, NPAT, RBL1, KIF5B, MPIG6B,
BMP5, MYB, ARID5A, TRIM42, IRF6, GIT1, ATP6V1G2, ZNRF1, PMM2, THOP1, AAK1, PRRX1, PIN4, ZW10, SLA, TRIM35, GRIN2D, MAP4K4, WT1, AKR7A3, ACTL6B, OTOR, ALPK3, DAP3, P3H4,
CEP350, ERO1B, MYBPC1, CIT, SOAT2, HIRIP3, FUT1, AK4, ATP6V1G1, PTEN, OASL, ZNF106, CTSD, GON4L, ZNF197, OXCT1, GPD2, TLX2, GATA4, FOXD3, TXNDC5, ISCU, SVOP, MRPS14, MARCHF4,
DZIP1, ITGAX, RFC2, BAIAP2, HLA-DQB2, NKX2-1, UTP6, ARRB2, NUDT11, PIGQ, SCGN, YBX3, GTF3C1, BCOR, NRL, TBX2, ACOT1, ZFYVE1, ARHGAP12, PDLIM4, CD4, DNMT3L, MAFK, CBLC, NFKBIA,
RRM2B, CLSPN, CDK5, EEFSEC, ZNF606, THRAP3, FZR1, ZNF697, SNN, HYOU1, PUM2, YWHAE, JUNB, SYT3, NEK1, DYNC1H1, KCNIP2, RB1, EEPD1, CYP27A1, MCM5, RRAGA, C1QTNF3, AGBL3, CELF2,
IFI30, LRRC41, LORICRIN, NBL1, HERC4, ASAH1, MRPS9, ABI3, PNPLA10P, C1D, ADGRB1, DDHD2, CCNA2, FGG, NCLN, CRIM1, HUWE1, PTGFRN, DDX53, BIRC7, ZNF335, OPHN1, NOLC1, KRT222, TXNDC17,
MAF1, RNASE2, CCL27, HSPA13, ADPGK, AP1AR, CALR3, IL9R, ACP2, SNAP91, OGFOD2, LSP1, NUFIP1, AGPAT3, PTTG1IP, COQ2, PCSK6, PAX9, PLEKHF2, RNF112, NR2F1, DEFA6, RILP, XPO7, MPO,
CYP7A1, RLN2, ALX3, TFDP2, CCT5, ZNF141, SPZ1, GIPC1, DLST, DEFA5, RFC5, KSR1, H2AB1, RRAGC, DNAAF5, DMRT2, ZFPL1, TRPS1, ZNF329, PREP, ZNF764, ITCH, SMC1A, PPP2R5B, ISL1,
PMS2P2, UPK3B, FANCG, FES, TSNAX, MUTYH, HELT, ACOT2, BANF1, UBE2V2, DNASE1L2, ADRA2C, FSCN2, CHD1, SIM2, ZNF208, ZKSCAN5, MORF4, TWNK, MAT2A, REC8, GABARAP, HYCC2, MNX1, ZNF614,
NEK7, TYMP, MTX1, VPS54, HTR2A, KLC2, SGCZ, LGALS1, NUP153, PIGN, CIRBP, MRPS2, CBX7, PDHA2, KATNA1, DMPK, PLK2, HSD3B7, CAST, ARC, YIPF3, PDP1, GPATCH4, SRRM1, ARID4A,
LMNB1, CANX, FGF14, CAMK2D, CYB5R4, IL15, STK24, CLDN5, XK, TRPM7, GPM6B, RIC8A, ABHD10, MAP3K20, TRIM36, ACTL9, AHR, ZNF44, RNF123, LRPAP1, DCK, MC2R, XRN2, MAP2K2, ACTA1,
CHST3, ASPA, CDC20, FATE1, MIA2, PEX11B, DTX1, ZNF75D, TMEM192, RGCC, MAN1C1, ELOC, SHOX, GLT8D2, NDRG1, GRWD1, DUT, CDCP1, ZC3H7B, CITED1, WDHD1, H2AB2, AP1B1, ZFAND6, CDC14A,
SNCB, ZNF35, ELL2, RBM3, UFD1, PDK4, NUMA1, RACK1, MRPL53, B3GALNT2, APOBEC3A, SUN2, SEC14L4, ZNF426, SLC36A1, TTC23L, YPEL1, ZNF445, ING5, POLR1C, DUSP16, POU2F3, ZSCAN22, NDUFS5, UBE2V1,
SRP14, HSPA6, ABCB10, ZNF280D, CLIC2, SART1, PLEC, QKI, TERF2IP, SUV39H2, PTGES3, TPSB2, PYGO2, NOTCH2, TEX35, PI4KA, UGT2B10, IFI16, NDUFA10, FOXJ2, COPS5, MAP1B, AGO2, PRKAR2A, ARRB1,
COXFA4, MTF1, CPE, XAF1, E2F8, CSTA, ZNF248, PIGT, HFE, THG1L, SSR4, KPNA5, ABCD3, PRKD1, GPRASP2, NOP14, ZEB2, ZMYND10, TFDP3, CBX5, CDC7, PSMB8, EHMT2, PTPN1, HDGFL2,
REEP6, PAK1IP1, LDB3, ZHX1, IKBKB, MYBL1, CYFIP1, DAO, TGFBI, CLIC4, MECOM, UBE2G1, NHLH2, PPP1R8, ESS2, TMOD1, SHANK1, EIF4A1, SPRTN, MYOCD, KIF9, SLC22A5, ERC1, PSTPIP1, ZNF521,
SEMG1, MAGT1, SPIRE1, CHD1L, ALDH4A1, BAG2, POLDIP3, TUFM, SLFN13, ORMDL2, GLIS2, CCDC17, ERCC2, RSL24D1, MTMR10, CHFR, VPS37C, HNRNPAB, ADSL, PCDHA3, PAPPA, TCF4, IDH2, TESK2, TGIF2LX,
FAR2, EEF1G, PI4K2B, F2RL2, DBI, SAMHD1, CNTRL, ASCC3, WSB1, FLII, EAF1, GHRL, ACSS1, ZNF74, FIGLA, ZBTB18, BCL2L13, KLF8, APOL2, PALLD, UBE2U, NDUFB8, NFKB1, GTPBP2, POU3F2,
DDX20, MBD3L1, SLC19A4P, CAPN7, EIF3G, TNFSF10, ENO2, TAL2, BCL2, RAX, CR2, ATF7, HMGB1, LIMK2, RCBTB1, TFIP11, ZFP64, RBPJ, NSA2, BIRC6, POGZ, CEP250, PDXK, MDH2, MED12,
TIMCC, COX18, S100A7, GBA3, GAA, PIGB, CEP57, PAK5, SCAMP3, TRIM56, CAMKK2, VTI1B, ENSA, PRRC2A, ZCCHC4, NELFB, DBR1, SLC33A1, CHMP4B, CEP97, FEZ1, ATP6V1A, PEX19, CTAG2, MEST,
PRTN3, EBP, PTPN3, IPO4, NUAK2, ANKS1A, STK16, MYBL2, KIF13B, NIPSNAP2, MPV17L, MFSD8, RAB3GAP2, CCNG2, NOB1, ERCC8, TRPV5, LY96, SLC25A5, ABCD1, TAFA1, UACA, ZNF138, IRX1, MYO5A,
SULT1C3, ERP44, LRRN3, ATP5PO, NUP43, SRPK1, TEC, KIF1B, POU3F3, DVL2, ETV3, ACTB, IL2RA, ZNF711, RCN2, MEIG1, MPC2, DPP10, SYN2, ZNF620, PYGM, PEX2, NTMT1, RBPJL, RBAK,
PPBP, TARS1, CHKB, ZRANB3, SUGP1, PHC2, PLAA, CECR2, FKBP7, HOXB5, DIXDC1, WDR55, TRIM69, VCPIP1, NUDCD2, TC2N, ZFHX2, HOXD10, CBL, MAP3K7CL, INTS2, SEPTIN11, LUC7L3, CEBPD, STXBP6,
WDR37, CREBBP, SLU7, NUP88, THAP10, ZNF337, PHKG2, RLIM, BGLAP, RP9, MORF4L1, RNF146, ZNF479, CDCA4, GOLGA7, ECH1, GPT, SIX6, ACTG2, RPL10, ATG4A, SLC25A46, CBY1, GCM1, MNS1,
TACC3, CEBPE, MGAT4B, CTSE, F9, DNAJB5, FGF8, L3MBTL3, LHX5, CAMK1D, LDLRAP1, TCF15, LIAS, MATK, FKBP1A, SMARCA5, ZNF780A, FBF1, PIGM, CABYR, CDY1, SLC31A1, ALOX12, FECH, PDIA4,
MSLN, DUOX2, CCNF, CXXC1, MSI1, YKT6, MOCS1, LGALS9, UBE2C, TRDMT1, EXOSC3, SLC10A2, TLE6, HAX1, TRIO, ZNF280A, SGCD, RAB11A, NXF2, NACC1, PGD, RPP25, SEPTIN3, NPC1, MRPL49,
TRIM33, PCBP3, ARFGAP1, GSTM5, ZNF680, CBFB, ITSN2, WDR24, MAPKAPK2, RAB11FIP3, ARNT2, PATZ1, SPAST, SOX14, ZHX2, CTU2, PHF1, SGMS1, PPP2R5D, SCO2, PAFAH2, F2RL1, PRKCD, BRD1, KRTAP5-4,
GOT2, CAND1, ZFX, USP18, CD22, ECM2, SYNM, DCAF13, DGKI, GEMIN2, MRPL2, EEF1A2, GRN, RTN3, MPP1, SERTAD2, CYTH3, MAML1, SPTBN1, HMOX2, SUN1, ANKRD13C, AP4B1, MOB1A, CYP26A1,
HEBP2, PCNX4, PMPCA, MYO3A, SYNJ2BP, SPOP, SSBP2, HSPA9, BCCIP, EIF3H, ALDH3A2, CLINT1, CD59, ZPR1, RETN, TAB1, ZNF155, RGS12, TMEM9, ARSF, GP5, CYB5B, KCMF1, PYHIN1, DHX8,
P4HA2, RUNX3, SLC5A7, NPIPA1, ZC3H7A, FBXW2, GTF2H3, PDZD4, TRAIP, PHF5A, RNF216, RPL10A, DGCR8, KIRREL2, LGMN, ADCY2, ACTL6A, SNF8, ZNF211, FOXK2, APBB1, FTCD, SUB1, KIF13A, RALB,
CASZ1, EGLN2, RECK, BCKDHB, ETNK1, CPEB1, HSFY1, FYN, NEUROD6, ZBTB7B, SRF, LCK, MDC1, AKR1A1, OPA1, PRKCE, TP53TG3, ST8SIA1, PLD2, GRK5, AHCTF1, PHF6, SRC, FBXO32, ZNF260,
PTPN18, HOXA11, SNAI1, ARHGDIB, ZNF594, RP1, ACO2, SOX12, MARCHF2, DNM1L, TRIM14, ITGB1BP1, ACTA2, BCS1L, ZNF12, SLC1A3, DNAI7, EFS, HTT, MFN1, AMT, OAT, SALL4, COX4I2, AGO4,
VPREB3, CCNL2, PPIF, FABP4, SNX10, SLC35A2, SCNM1, ZCCHC17, SUMO1, SLC25A52, ARHGAP24, SPRR1B, PLAG1, ALOX5AP, FGFR2, TCFL5, ZNF706, PHACTR3, BLVRB, CABLES1, POLR2E, TUBB1, MYH11, RBFOX1, EZH2,
NOX1, MAP4K5, PGAM1, MAP4K1, SBDS, KRT10, ZNF41, SOX9, REG3A, CPNE4, FOXD2, RIMS1, MEN1, RASSF9, MEIS1, GZMA, MRPL30, AEBP1, PRPF3, HPS5, NEBL, RDH14, IP6K1, CNNM3, PEX11G,
TPP1, EN1, IDH3B, AIRE, TMEM126A, UGT1A6, PPIL1, STEAP1, DSC1, CDC45, TUBGCP2, RAVER2, PKHD1, BRSK2, SOX5, SLC25A20, SLC35A3, TFF2, PPP4R2, MCM6, PSTPIP2, WBP11, POLR2F, GRM1, UBN1,
WRN, CDR2, PPT1, PBRM1, NOSIP, TRIM74, PPM1B, GTF2H2, CTPS1, MED13, ZNF740, LATS2, TTF2, ELP4, SPIN1, IQUB, CHD8, N4BP3, HADH, APEX2, ZCRB1, EIF5A, PDS5A, CDA, NFIL3,
CDK14, COL18A1, OLA1, PIKFYVE, MYL4, MTIF2, SF3A2, DCLRE1B, KDM5B, SRSF10, PKIA, TRAF4, GFM1, B3GNT2, WWOX, POLR3E, E2F5, DPYSL5, ZEB1, UBE2G2, PACSIN2, SRP68, SPEF1, DLX4, ESRRB,
MUC2, RAB24, PARD3, BRF2, CERS6, TSEN2, MXI1, RNASEH2A, GUSB, ANKRD17, DDX6, CYP17A1, PRAC1, ASPSCR1, AFAP1, MAT1A, SVIL, DPYSL4, OXSR1, TIA1, SOX21, TRPM1, SART3, STARD13, PARP8,
KLF11, POLN, GRB7, SIK2, SLC16A1, TRAM1, ARID3A, EXOC7, UBA1, CRIPT, OMA1, NUCB1, ZNF669, HDAC4, MOB1B, GLMN, ZC3H14, CST1, GLUD2, AKT1, NDC80, NUP35, ZBTB48, NSUN2, PGK1,
COMMD1, NAPA, PPT2, KLK9, TJP3, NRAS, SCNN1G, BIN2, FDPS, RPL4, ZBTB14, CUL4A, FIBP, FPGT, RASGRP4, BCR, ZNF195, E4F1, GLI4, KCNJ14, NAA20, TUBA4A, NHLH1, HSD17B6, TMPRSS11D,
RAB14, RNF4, H1-0, AKR7A2, VAV2, GPSM1, TERF2, SEC31A, NIBAN2, RGMA, OLFM3, NCKAP1, ZFYVE26, SEC24C, RTEL1, RCVRN, EGFR, ANXA1, PAX7, MRPL50, GFI1, SPATA6, RFNG, PWP2, TUBA8,
TRIB1, DLEC1, ST3GAL5, GIMAP5, DHX9, CHD6, HORMAD1, HPF1, CYP2D6, NAGS, PAM16, KDM5C, NT5C2, RPA1, ZNF277, ZNF174, MEF2A, RHOU, RBM23, MSR1, DUSP6, SGPL1, CDAN1, TP53INP2, SIVA1,
DPH3, NECAB3, CDKL3, ARL6IP1, ZNF93, CSTF3, HTR4, S100A13, ARHGEF10L, LBH, ZFAT, RC3H1, MEOX2, CUX1, MDFIC, PPM1F, PDIA2, COX11, YES1, DHX16, ALDH6A1, B4GALT1, NT5C3A, RB1CC1, TNKS,
DNMT3B, CYP26B1, SMURF2, TLR6, DHX33, BIRC8, MRPS24, PAXIP1, SRSF4, ST3GAL4, PIPOX, TESMIN, HCK, IL1A, SNX12, HECW1, SAV1, STRN3, TRIM50, SURF1, MTAP, GNAL, NUP210, SLC25A2, GSTO1,
HS3ST6, DEFB4A, DHX15, HAP1, RANBP6, PLEKHO1, MTFP1, PRSS8, BMP2K, IRS2, TMPO, HOXA13, CORO2A, BANP, NR2F6, GOLPH3L, CYP2C19, MAPK14, ALS2, NDP, MYT1L, MYBPC2, TOMM40L, TUBD1, CFAP184,
ARHGAP5, MORC1, LARP1, APBB1IP, RPE, MRTFB, PURA, DAZ4, B4GALNT2, PKN3, RAB1A, KLF4, KCNIP3, AURKA, UBOX5, ABCA5, ZNF423, POFUT3, MRPL3, ZNF232, RPP14, B3GALT6, PTPA, GSTM4, SPMIP6,
PTS, ZNF652, ATXN7, COPE, RMDN3, SH2D1B, MBIP, SH3GL2, GALNTL5, SS18, GPRC5C, ZFP69, NAP1L1, ARFIP2, REL, HSPB2, PDCD6, SCARA3, COXFA4L3, PCDHA10, TUBGCP6, RRM2, RAB11FIP1, MYADML, KHSRP,
F2R, CAPN3, NAB1, DMTN, RBAK-RBAKDN, ALMS1, ZNRF4, LSM8, MAPKAPK5, OCRL, KCNAB2, FGFR3, IFRD2, RASGRF2, PEX13, IP6K2, RAB26, GARS1, RENBP, TRAF7, RORB, AKAP8, CHM, CRYAA, PRKACA,
NCOA3, KCNA2, KLF13, AKAP1, RFX3, RAB25, SNRPB, ING4, PI4KB, CYC1, PUM1, BANF2, L3MBTL4, CAMP, A4GALT, UTP4, GNG13, TRIM55, ABL2, GTF2I, RUNX2, PSIP1, PSPC1, CBS, E2F2,
MTHFD2, PLPP2, ARPP19, DBX2, HES2, ABCC1, POLR1F, SNTG2, HOOK1, NDUFS4, CTSO, FURIN, FN1, ASAP1, CGB3, NUDC, RPL6, EIF2AK3, OTOG, DAZL, TOP2A, PRMT6, HMGCR, PXN, ZNF317,
ACACA, CNBP, TOMM34, UMODL1, CPSF4, AKT3, NFATC1, VKORC1L1, NRBF2, MRPL39, MYO7B, MYO10, SNU13, S100A10, MAP3K11, BSCL2, SEPTIN1, AP4S1, SEPTIN4, MAB21L2, ALG6, TCF19, TMEM237, CARD9, SERPINF1,
LRRC58, PRSS16, IGF2BP2, BCAP29, LMO4, CPT1B, SMYD2, SKOR1, SLC25A53, DHX40, ZNF557, ZNF702P, MAMDC2, SLC35A5, CDX1, LARGE1, QSOX1, SV2C, MRAS, SERHL, TFPI2, SPCS2P4, HTR3A, TSHZ3, FBXW7,
FSTL3, SYNE3, PNMA6B, POLR3F, ADGRL4, YPEL2, NOMO1, TIMP4, NT5M, RHOBTB1, RBBP7, ARFGEF2, THOC1, EXOC5, ADPRS, CCKBR, NKX2-2, SEPTIN7, FLOT2, ANXA6, SUGT1, MOGAT2, NEDD4, AEBP2, MSRB3,
TPP2, POP4, FEN1, MAP2K3, SRSF1, ANK2, DPYD, NPEPPS, RANBP3, AQP4, CHST14, ZNF142, FAM186B, PPIL2, HOXB7, TMEM50B, APH1A, MYH13, MX1, SPATS2L, PROCR, SHPK, SLC25A4, CCNT2, ACTRT2,
TRAF3, KAT6B, ENAH, SMAD2, DISC1, LEMD3, ARGFX, SNRPN, TYMS, TPTE2, PRKCSH, ARIH2, ATL1, TSPY1, STAMBP, PTGES2, JPT1, PLOD2, RPL36A, NDUFB7, AP3D1, GNPNAT1, MOS, ADORA1, ELL3,
GNAI3, MAPK8IP1, SESN2, PSME3IP1, PEX5, G6PC1, S100A3, KLF16, CPNE5, DICER1, CYP21A2, ANP32CP, RGS16, PRM1, GALM, PALS2, PCDHA13, PES1, CABIN1, RIT2, CDKN1C, APC2, PNKP, PTPRE, NANOS1,
HLA-DMA, ATP2A3, MAG, DNAJA3, PLA2G1B, SOX17, CSTF2, ZMAT1, ACSM5, PGRMC1, CD37, SYNGAP1, DOCK3, RGS4, IREB2, UTRN, MLH3, PDE5A, VIP, DCBLD2, GOLGA8A, PLCZ1, LDLR, RECQL4, ZDHHC17,
LHX9, CNOT7, DYNC1LI2, AMBN, BAD, TPM3, RGS5, SIX4, VCP, HIC2, SET, SERPINA1, BRMS1L, SEC14L3, SREBF2, MYPOP, MALT1, VCL, FH, INSIG1, CCDC3, RUFY1, FOXG1, TLE1, ADH1C,
RIGI, KLHL15, REXO1, ARMCX5-GPRASP2, ZFP14, KLHL27, PHF2, ZNF280B, FUT8, ZAR1, TIMM22, YWHAG, PSMA6, BLOC1S5, ACAA2, COX4I1, ACTN4, NLK, NEIL2, NDUFA13, ZNF668, CDKN2C, WDR77, LIPA, YY1,
CDC37, RPS18, PTMS, MDM4, ENO3, TPTE, RIN2, POLE2, NRG1, VPS28, ITSN1, POM121, NPAS3, PSMA8, PDE1A, ZNF528, ZNF721, GSTM1, UBAP1, PTK2, WNK4, ZNF518B, DDAH1, EPX, RFX7,
PRDM2, CTSF, CREB3L2, SEC61A1, UGGT1, DDX11, CDK11A, TRHR, RPL13, TRADD, FILIP1, BBC3, FOXO1, CLTB, EIF1B, HUS1, TIMELESS, PPP2R2D, SFPQ, ZNF496, PAX3, CLASP2, NME5, PLPBP, U2AF2,
ERI2, HSBP1, MET, PLEKHA3, SCML1, GPER1, CARD19, BOP1, SCD, ARCN1, PHF20, CCT4, ZNF554, DCTN1, SMARCD3, RTN4R, TSPYL1, TAFAZZIN, VRK3, ALG8, HDAC2, DNAI1, NUDT9, CAV3, FKBP8,
ZFY, WDR46, ACP1, CDK19, ZNF34, CCT7, YIPF2, MACROH2A2, B3GALNT1, SIDT2, PLCB1, LUZP4, CLSTN2, NSFL1C, ITGA11, EPB41L2, DDX19B, PCDHA7, GNAT2, STX6, APLP2, FBXO7, PPP2CA, NAT9, FOXO4,
TOLLIP, GAD1, FOXC2, DLG4, MED8, USH1G, SPESP1, FAM90A1, KHDRBS2, DNTTIP1, RAB27A, STAT5A, MRPL28, WNK1, MORC3, MSC, TMEM186, SYK, GM2A, LOXL1, RAB18, LONP2, MAP2K7, TSG101, VBP1,
PCIF1, YME1L1, KIF23, SKI, TRIP4, CTNNBIP1, CNOT2, MRPL45, PTN, ASCC1, MGAT3, CEBPG, RASA4, ZBED3, ANP32B, PABPC5, YLPM1, ITK, HNRNPC, SRSF6, CYP1A1, VDR, UGT1A3, CDK12, SLC39A6,
GBX2, EXOSC9, RBMY1E, BCAP31, SP6, POLE, CBX1, HIC1, PRICKLE3, FYB1, SPTLC1, IVL, HSPA2, CCDC90B, SNRPD2, CSTPP1, DUSP4, ZNF235, TSC2, NLN, TRIM5, RAB2A, GSX1, RAB27B, UPP1,
RUNX1, CDX4, FRAS1, CCT2, MLXIPL, BRD4, GMDS, IL4I1, COX5A, ENOX2, PARD6A, NSDHL, SLC39A3, AMPD3, GAR1, SOCS2, RBM28, RFXANK, ALPL, CTNS, PCCA, MNAT1, ARL6, ZMAT3, GZMM,
PFDN4, H2BC12L, JDP2, ZDHHC8, RBM19, SARS1, ZNF157, PEX11A, ZNF654, SYNJ1, CAPN13, ESCO2, SMURF1, EXT1, SLC18A1, BTG3, KCNK1, TOMM22, PIWIL2, SLC51B, GGA2, RAB6A, RAE1, MOK, MT1A,
MYO9A, BFSP2, DNAJB11, RNF144A, DDX17, FBXL7, TBPL2, PDPK1, PGAP1, GCFC2, ARB2A, RNASE3, ZNF384, UBC, NXF3, ADAMTS13, NUP214, AS3MT, RRN3, KDSR, LITAF, PSAP, ETF1, GCN1, DPYSL2,
HOXC11, VRK2, TRIM31, MPRIP, TXLNB, CAPG, RSPH6A, EDAR, DEPP1, BRD8, ADCY6, ELOF1, MCOLN1, ARL8B, GBP1, TCF7, BRINP1, POLD4, BCKDHA, MYO18A, TGM1, ZSWIM3, RPH3AL, EIF3F, SOX10,
PIK3R2, NUP155, HNRNPL, MBD4, RFK, PKMYT1, EOLA1, CYP3A7, ZNF432, FLCN, PCDHA11, BAG6, ASGR2, YWHAZ, DEFA1, SND1, SUPT5H, DNMBP, ZNF646, SH3BGRL3, LIFR, CREB5, LTB4R2, IFT38, RPP21,
BYSL, XRCC6, NAGLU, PPP3CB, GSTK1, DNASE1, NLRC4, ANLN, RARA, YIPF1, MX2, ARF1, CFAP410, CDIPT, IFRD1, MAGED4B, GALNT6, NAV1, PHLDA1, ACSM1, MAP3K2, H1-3, RNF113A, MKNK1, GSTA4,
TIPIN, CEP192, NCAPG, ATN1, TREX2, HOXA7, NPAS4, TNIP2, C1GALT1, CTCFL, MON1B, DHDDS, KRT85, POLR2M, SPRR3, RNF32, SCAP, ZNF32, PURG, ZNF396, FGF18, COLEC12, TRAP1, NOL9, TRAPPC4,
GADD45G, HLA-G, DCX, TRIB3, PARP4, RBM14, ZNF8, VWF, SFN, ATP6V0A4, NLRP1, LAMTOR3, GLRX5, MYLK, CXXC4, DUSP7, RAB3IP, TRIP12, ISY1-RAB43, AMH, CDC40, ITGA1, MTMR6, NNT, SMC3,
ILF3, ADH5, NEMF, MYCBP2, PAK3, TCEA2, DBT, RPL15, LDHB, RNF170, ZDHHC16, KCNA6, ADH7, WIZ, TCIRG1, ALKBH2, SC5D, C1QTNF8, GRAP, AP2A1, ZFYVE9, GTF2A1, OPALIN, MCM3, MRI1,
CCN2, LMO7, NSRP1, DCAF6, SYT1, FHL3, OSTF1, DDX5, YIPF4, PRKRA, MANEA, DUXA, MRPS18C, HEY2, ADCY4, PEX10, CUL4B, PDSS1, ZNF565, ADAP1, ANKHD1, SEC23A, SELENBP1, TLX1, PARP14,
MYO1B, SERBP1

Link: http://locate.imb.uq.edu.au/searchpages/HumanGO:0044424.shtml
